# ACCAUUA

Organism: Homo sapiens
Source: miEAA, miRBase Seed family mature

microRNAs (1):
- hsa-miR-6512-5p
